Organism: Candida albicans SC5314
Source: Gene Ontology annotations
Aspect: molecular function
Evidence codes: IBA biological aspect of ancestor

Genes annotated directly (1):
- CCE1 (cruciform cutting endonuclease): enables, IBA

GO term: crossed form four-way junction DNA binding
Binding to a DNA segment containing the crossed form of a four-way junction, also known as a Holliday junction, a structure where two DNA double strands are held together by reciprocal exchange of two of the four strands, one strand each from the two original helices. The crossed form of a four-way junction cannot be diagrammed without any of the strands crossing over, and instead contains a single crossover between two of the strands.
Identifier: GO:0000402
Synonyms: crossed form Holliday junction binding
Parent terms: is a four-way junction DNA binding
